CDK5 (cyclin dependent kinase 5)
Homo sapiens, KEA3, ARCHS4.coexp library

Content: genes co-expressed with the kinase across public RNA-seq samples

Co-expressed genes (300):
ACAT2, ACOT7, ADRM1, ALDOA, ALG3, ANAPC11, AP1S1, AP2M1, AP2S1, ARF1, ARF5, ARPC1A, ATAT1, ATP5F1A, ATP5F1B, ATP5F1C, ATP5MC1, ATP5MF, ATP5PB, ATP5PO, ATP6V0B, ATP6V0E2, ATP6V1F, AURKAIP1, B4GAT1,
BANF1, BCAP31, BCS1L, BRK1, BRMS1, BSCL2, C1QBP, CCDC124, CCT3, CCT6A, CCT7, CD320, CDK5P1, CEND1, CFL1, CHCHD2, CIAO2B, CISD1, CKS1B, CLTA, CNPY2, COA3, COA4, COPE, COPS6,
COX4I1, COX5A, COX6A1, COX6B1, COX7A2, COX8A, COXFA4, CRMP1, CSNK2B, CUTA, CYC1, DAD1, DBI, DCTN3, DCTPP1, DDT, DGUOK, DNPH1, DTD1, DTYMK, DYNC2I2, DYNLL1, EBP, ECE2, ECH1,
ECHS1, EDF1, EIF3I, EIF4EBP1, EIF6, EMC6, ERGIC3, ERI3, FARSA, FKBP1A, FLYWCH2, FUCA2, GABARAPL2, GADD45GIP1, GAPDH, GCAT, GCHFR, GET3, GGH, GNG3, GPS1, GPX4, GSTP1, GTF3C6, HAX1,
HINT2, HSD17B10, HSPBP1, IDH3G, ITPA, JAGN1, JPT1, KLHDC3, LAGE3, LAMTOR2, LAMTOR4, LMAN2, LSM10, LSM2, LSM4, LSM7, MANBAL, MCRIP1, MCTS1, MDH1, MDH2, MEA1, MIF, MLF2, MLLT11,
MLST8, MRPL11, MRPL12, MRPL21, MRPL24, MRPL27, MRPL28, MRPL37, MRPL38, MRPL40, MRPL41, MRPL51, MRPL55, MRPS12, MRPS2, MRPS24, MRPS26, MRPS34, MRPS7, MTCH2, MTX1, MTX2, MYDGF, NAA10, NAXE,
NDRG4, NDUFA11, NDUFA13, NDUFA8, NDUFAB1, NDUFAF3, NDUFB10, NDUFB8, NDUFC2, NDUFS3, NDUFS5, NDUFS8, NDUFV1, NDUFV2, NHP2, NME1, NME1-NME2, NME2, NRSN2, NTHL1, NUBP2, NUDC, NUTF2, OR4U1P, PAFAH1B3,
PAM16, PARK7, PCMT1, PDCD5, PDCD6, PDXP, PDZD11, PEBP1, PFDN2, PGAM1, PHB1, PHB2, PHPT1, PODXL2, POLD2, POLR2E, POLR2F, POLR2G, POLR2I, POLR2J, POLR2L, POP7, PPIA, PPIB, PPP1CA,
PPP2R1A, PQBP1, PRDX1, PRDX2, PRDX3, PRDX4, PRDX5, PRELID1, PRKAR1B, PRMT1, PSMA4, PSMA7, PSMB1, PSMB2, PSMB3, PSMB5, PSMB6, PSMB7, PSMC2, PSMC3, PSMD4, PSMD8, PSPH, PSPHP1, PUF60,
RAB3A, RAN, RANBP1, RHBDD2, RHEB, RNF181, RNF5, ROMO1, RPS19BP1, RPS5, RTL8A, RTL8C, RTN1, RTN3, RUVBL2, SCAMP3, SCAND1, SDHB, SEC13, SELENOW, SF3B5, SKP1, SLC25A1, SLC25A11, SLC25A5,
SMARCB1, SNRNP25, SNRPB, SNRPC, SNRPD2, SNU13, SRM, SSNA1, SSR2, STOML2, STXBP1, SURF2, TBCB, TECR, THOC3, TIMM10, TIMM13, TIMM17B, TK1, TMEM147, TMEM14A, TMEM177, TMEM59L, TMEM9, TMX2,
TOMM22, TOMM5, TPI1, TRAPPC2L, TRMT112, TUBB2A, TUBB3, TUBG1, TUFM, TXN2, UBB, UBDP1, UCHL1, UQCR11, UQCRC1, UQCRQ, USP11, VDAC2, VPS25, VPS72, WDR18, WDR77, WDR83OS, YIF1A, YWHAQ
